Transcription factor: ZNF682 (zinc finger protein 682)
Species: Homo sapiens
Database: ChEA3 tissue library, retina
Content: genes co-expressed with the factor in samples of this tissue

Co-expressed genes (299):
ZNF738, IPO5P1, ZNF833P, ZNF711, RP11-420K14.2, ZNF551, ZNF730, ZNF69, DPY19L3, ZNF43, BNIP3P27, RP11-420K14.3, BNIP3P17, RP11-15H20.8, ZNF781, ZNF610, ZIK1, ZNF708, MBTD1, ZNF154, RP11-255H23.2, IGF2BP1, ZNF260, CTC-325H20.7, GOLGA6L9,
ZFP30, NUDT11, DCC, WSB1, ZFP90, RPAIN, MSANTD3-TMEFF1, H3-3A, C21orf91, RP11-420K14.6, RBM41, RADX, UBTD2, NUP62CL, ZNF528, CTPS2, CD24, ZNF443, CTD-2561J22.3, THOC1, MTCYBP21, ZNF20, PAXBP1, DACH2, ZNF266,
SMIM17, HNRNPA3, ZIC3, BNIP3P9, SLC7A3, ZNF849P, ZNF559, RP11-242D8.2, ZMAT1, FNBP1L, SS18L1, ONECUT2, ZNF397, ZNF607, YPEL1, UBE2Q2P2, SMAD4, ZNF45, MARCHF6, TMSB15B, INTS6L, RBMX, BTF3L4, NHLRC3, ZNF681,
ZNF286A, MTND6P21, BNIP3P15, ZNF559-ZNF177, ZNF846, NAALAD2, VASH2, MYEF2, LUC7L3, ZNF726, ULK2, MSL1, ZNF146, SLC25A36, CENPVL1, RP11-141O19.1, MIS12, NASP, ZNF558, TMEM170A, RIBC2, ZNF137P, VANGL2, NUDT21, ZNF664,
KIAA0408, MTMR4, IREB2, CTD-2542C24.3, MSI2, RP11-57G22.1, FAM217B, ZNF887P, ZC2HC1A, ZSCAN2, ZNF22, BNIP3P16, DCX, RRN3P1, RCN2, AC006116.22, RAB11FIP1P1, ZNF280C, DCAF7, E2F5, SCML2, SMARCE1, CARD8, SNX6P1, PNN,
LIPI, MIB1, TGIF2, RP11-266L9.6, BNIP3P26, RTL5, CTC-260E6.9, PAFAH1B1, DAAM1, ABI2, RP5-981L23.2, SESTD1, RP6-24A23.6, ZNF417, TAF11, HNRNPDL, DNMT3B, HNRNPA1, C14orf39, ZNF257, ERI2, PDE7A, ZNF532, ZNF627, ST8SIA2,
ZKSCAN2, H2BW2, TEX26, FBXO11, ZNF507, XPR1, HNRNPA1L3, ZNF117, ZNF737, STMN1, TEKT1, ZNF207, NPIPA7, GPR173, HDAC2, PABPC5, LRCH2, IRS4, TMEM260, ADNP, ELP2, SCML2P2, KLHL14, AADAT, ZNF84,
TMSB15A, ZSCAN9, SETD6, ATAT1, GOLGA6L4, TTLL9, KLHL7, CCP110, RBM26, ZBTB5, TIA1, RPL7AP10, FAM76B, SFPQ, RSPH14, GSTA4, SRSF11, ADAMTS18, ZNF420, RP11-835E18.4, CBLN2, ATAD5, OGT, CALM2, SPIN4,
ZNF140, HMGB3, TSTD2, SRSF12, RP11-342A23.1, TMEM121B, DDX39B, ZNF878, CHRFAM7A, SRSF1, OBI1, CHRNA7, ZNF565, ZC4H2, MAGEE2, MMD, RBM25, ZNF486, CASP2, ZRANB2, UBXN2B, CTD-2027I19.2, RIMKLB, WASF1, MEX3A,
PBX4, AC074141.3, POLI, ZNF160, SQLE, TTC3, CENPV, RNFT1, E2F6, WDR82, ZNF232, DCAF12L1, POLG2, CCDC39, ZNF235, OSGEP, SCUBE3, ZNF550, SRSF6, TRIM24, CNOT6, ZNF778, GATM, AC002310.10, AC006115.6,
RNPC3, ZBTB26, TP53BP1, TCP11X2, PHF10, ARGLU1, SPAG9, RAB2B, TTC14, SEMA6D, STX16-NPEPL1, CASC3, SRSF10, ZNF431, PEG3, ZNF223, ARK2C, SULT1C4, SLITRK5, PNISR, CCNJ, NCBP3, SH3YL1, PYGO1, ASXL3,
PTMA, ZNF227, MAT2A, POGZ, WDR48, C17orf75, HMGCS1, ZNF180, ZNF763, RP11-258C19.4, ZNF112, ZNF594, LGR5, MEX3C, SUGP2, PELI1, LUC7L, TEX21P, SMAD9, CCNT2, SLC16A9, CEP95, NFYA, SPCS2
